# box C/D sno(s)RNA processing

Organism: Schizosaccharomyces pombe
Source: Gene Ontology annotations
Aspect: biological process
Evidence codes: IEA electronic annotation

Any process involved in the conversion of a primary box C/D type small RNA transcript into a mature box C/D RNA.

Genes annotated directly (1):
- pac1 (double-strand-specific ribonuclease Pac1): involved in, IEA

Further genes annotated to more specific terms (6):
pop23, pop8, SPOM_SPBC4.02C, pop6, pop7, fib1

Identifier: GO:0034963
Parent terms: is a box C/D sno(s)RNA metabolic process; is a sno(s)RNA processing
Child terms with annotated genes: box C/D sno(s)RNA 3'-end processing (2); intronic box C/D snoRNA processing (4); box C/D sno(s)RNA 5'-end processing (1)
